Organism: Homo sapiens
Source: Human Phenotype Ontology gene annotations

Genes with this phenotype in their diseases (1):
- NR4A2 (nuclear receptor subfamily 4 group A member 2): intellectual developmental disorder with language impairment and early-onset DOPA-responsive dystonia-parkinsonism (OMIM:619911, 1/2)

Phenotype: Thinning of the substantia nigra pars compacta
Reduced volume of pars compacta of the substantia nigra.
Identifier: HP:0034316
Parent terms: is a Abnormal substantia nigra morphology
